PPARGC1B
Homo sapiens, miEAA, NPInter mature

microRNAs (29):
- hsa-miR-1279
- hsa-miR-1297
- hsa-miR-186-3p
- hsa-miR-193b-3p
- hsa-miR-2117
- hsa-miR-23b-3p
- hsa-miR-26a-2-3p
- hsa-miR-26b-3p
- hsa-miR-30a-3p
- hsa-miR-30b-3p
- hsa-miR-30c-1-3p
- hsa-miR-30d-3p
- hsa-miR-30e-3p
- hsa-miR-3154
- hsa-miR-3167
- hsa-miR-3202
- hsa-miR-34a-3p
- hsa-miR-34c-3p
- hsa-miR-375-3p
- hsa-miR-424-3p
- hsa-miR-4273
- hsa-miR-4279
- hsa-miR-4465
- hsa-miR-449a
- hsa-miR-449b-3p
- hsa-miR-505-3p
- hsa-miR-570-3p
- hsa-miR-609
- hsa-miR-876-3p
